# 59M

Organism: Homo sapiens
Source: Harmonizome dataset CCLE Cell Line Gene Expression Profiles
Set type: cell line
Association: gene-cell line associations by differential expression of gene across cell lines
Measurement: gene expression by microarray

High expression (271):
MRPL15, ATP6V1H, TRPV5, SSTR4, SYT15, DPEP3, GOLGA7, GABRG3, LRRC28, LOC100507221, SIGLEC8, RELA, LYPLA1, FNTA, ADAM9, GDI2, PRSS50, TTC23, SYT5, HOOK3, TAAR5, ECPAS, SQLE, EDIL3, CSNK2A2,
TBCE, NKX2-5, SLC4A9, XTBD1, CCDC27, ZSCAN26, RAB3IL1, HGS, ERCC2, PELO, CCDC102A, GRINA, LRRC61, LINC00102, LOC283914, TGS1, NUDT5, TM2D2, AQP11, YME1L1, PFKP, NKX6-1, BIN1, CAPZB, FNDC8,
ASB7, CFL1, ZFAND3, MSC, IPO5, ARSI, POLB, DDR2, LRRC41, ARL2, BRSK1, PBX2, EGFLAM-AS2, DBN1, STK25, HECTD3, FAM91A1, SLC12A8, POTEKP, SUGT1P1, RNF139, DGCR5, PDLIM7, WAC, GAPDH,
HMCN2, ODAD2, LINC00851, SQSTM1, PPP1R14A, NUP93, OPTN, ZNF280A, ZNF580, MARK4, CDRT15L2, ALX3, NMT2, IGLV3-19, AP3M2, TLN1, TMEM68, VAT1, IKBKB, CANX, JAZF1, UBTD1, KPNA6, NCKAP5L, DNAJA2,
MYOZ3, HACD1, REC8, SF3A2, NKX2-3, ADAM30, TMEM14C, MRPL2, PRKCA, TIMM23, SHKBP1, SPX, ATP5F1C, GABARAPL3, FOXL2, GMPPA, CDC123, SPATA4, ACTR1A, NSMCE2, PHACTR4, KAT6A, NOTCH2, CLDN11, TUT1,
WASHC5, TYW2, PLEKHM2, ADGRB2, PFDN1, LOC100268168, TBX18, FBH1, PAPPA2, GSC2, CTCFL, HSD17B14, SLC22A6, LTBP3, PICSAR, MEF2A, THAP1, CSDC2, VDAC3, CPA4, UBXN1, CXCR6, CELA2A, HCP5, TRIM37,
RNF170, CUTC, ARHGEF19, RAB18, USP40, CA3, ADAM6, HSF1, GCK, SEC24C, LYPD1, TCF15, ACTG1, HOXA3, SFTA1P, MYRF, PIP5K1C, ASB5, GARIN3, GBF1, MKX, RIN1, PSD, SCAMP4, IGF1R,
ATN1, CA8, CCNA1, TSLIG2, BTF3P11, ARL10, THBS2, RBM7, TKT, NDUFB9, KRT71, CLIP3, ZNF572, PTGIS, TTC1, TLCD5, VPS35, PTGR1, BLOC1S3, LOC100507516, SP8, ZNF474, BTNL2, HCN2, YIF1B,
PSMB2, TGFB1, IL38, RNF31, PTMS, NFATC4, CARM1, CNN3, TMEM39B, PRKCSH, ZNF853, CDC34, KIF5B, MGAT1, HLA-G, LOC284379, SERPINH1, GNG5, G3BP1, HCFC1R1, LOC729970, GPR39, HOXD4, TEAD4, OASL,
ATP2C1, LYN, DRC9, LOC646268, RACK1, HLA-E, SMIM11, MBNL2, TPT1, SSPN, TARS1, WBP2, MED20, PITRM1, FLG2, VRTN, PLPPR2, MGAT4B, FHL3, GAS8-AS1, CFAP107, SEC31A, GDF2, PPDPF, COPA,
ATF2, RHOBTB3, RXRB, DERL1, OR1F1, SEC61A2, MARCKS, MRPL13, POLR2C, ABHD4, RAB12, VAMP2, RPL30, SYNJ2, KLHL35, RUNX2, AGO1, TNFRSF9, HTR7, HLA-B, EPN1

Low expression (584):
LOC286437, AFG1L, CNBD1, KNL1, ZNF3, TYW1, PIK3C2A, ADGRD1, LYRM1, SEM1, TIA1, AKAP9, LOC100506302, SRGAP3, CDAN1, LRRC57, ZNF444, PIH1D1, GPR21, DCUN1D3, LOC145474, ERMN, LGSN, ATRX, ODAD4,
TUBGCP5, DUT, ZNF582, KRIT1, CCNP, MGC16142, PRIMA1, CYP3A7, ZSCAN29, TRIP4, CD36, LRWD1, NFATC2IP, RGMA, NDUFAF1, ADAM18, ING3, LOC100505932, POP7, LOC100652972, SPAG17, LRRTM4, H2BC1, LOC148709, ABCA4,
ZSCAN25, CENPE, GALR3, CRCP, VPS50, CHIA, LPA, ANGPT4, THAP5, NEK8, SCP2D1, ZNF787, RAB25, CEP152, SLC25A14, NDUFC1, CD84, LOC100506834, CASP14, RXRG, LOC100130950, EIF2B2, OGN, IGHV1-69, SERPINB4,
LOC727924, ACER1, FANCA, ZSCAN5A, USP8, PIRT, MYLK-AS1, TMEM87A, PAPOLB, RDM1, DHRS11, DTWD1, XRCC2, NR1H4, CEP78, LEAP2, LOC574538, OR51B6, TAAR2, IDNK, ELMOD1, ARHGAP15, OR5AK4P, PPIP5K1, ZSCAN21,
LAMTOR4, KRTAP4-11, RRN3P2, EDAR, LOC285000, SIDT1, MANBA, GJB6, SCN2A, RBM48, PSMA3-AS1, FOXE3, TMEM248, ZNF252P-AS1, ART3, SRSF6, SLC4A4, CPSF4, SLC6A12, OR7A10, MTIF3, DMTF1, RAB9BP1, BPESC1, ZBTB24,
FSIP1, FSTL5, TIMM21, ZNF718, DPY19L2P3, PTPRO, KMT2E, UBE3A, NFKBID, SYT13, ADGRG2, HPYR1, NLRP8, KLHL6, PSMC2, MOSMO, EIF2AK3, PRSS8, ZSWIM2, HAUS3, ZKSCAN1, ST7-OT4, SOHLH1, CELA3A, STON2,
UBR7, MEPCE, ADCYAP1, VCPKMT, SH2B2, DNAH10, KLHL41, RTTN, DIPK1C, INO80, PPCDC, INE1, PLA2G5, TRPM7, MIR7-3HG, GRK4, CRIPAK, TRAF4, IPPK, ERI2, MAPDA, HBBP1, GABBR2, ANKRD11, TTTY11,
ZNF638, PMFBP1, LOC100507547, LINC00515, RBM25, NIPA2, LOC100129620, BSN-DT, TPTE, ZNF764, FMO4, TMPRSS3, LOC643355, ZBED2, WBP2NL, MBD4, SLC10A2, FAM209A, OR1J2, LYPD3, TAF5L, AFG2B, ORC5, RBBP6, H1-6,
LMBR1, DNAJB14, DNAJC5B, PCDHGB7, IFNL2, GUSB, ETAA1, LINC01555, ANO4, GPR65, SNRNP35, CALHM1, PSG9, MIR600HG, PHKG2, CRYGA, LOC284950, DLEU2, HEATR9, CCDC62, COLGALT2, TMEM80, SNX20, LOC100507670, MYRIP,
TPH2, PCDHB5, TEFM, SLC7A9, ZNF789, ZNF180, UNC45B, UGT3A1, SEC31B, UGT2A3, CCL16, POP5, OR51B2, PI4K2B, BRD10, ZBBX, ACYP1, ITLN1, ESF1, TSHZ3, KRT2, ZNF345, TOPBP1, DIP2A, USF3,
BMP3, SPATA45, KRABD5, PI15, SLC12A3, PAN2, TMPRSS2, TRBV10-2, ZNF92, ZNF394, MZF1, H2AZ1, IGKV1D-8, MFAP1, OR6A2, CHRNA3, DACH2, CABLES2, GCOM1, LYRM9, TTC13, DBR1, IFNG, VPS4B, LOC100506882,
ARHGAP36, TRRAP, PMPCB, ZNF195, PRADC1, POLQ, CNPY1, LOC100506895, PP14571, ZFYVE19, LDHAL6B, NFYB, LAMTOR3, DNAAF10, DISP3, VWF, MYCL, ZNF236, OR5L2, ATG9B, CIROZ, PLA2G10, ERBB4, CD180, PRKAG3,
ERCC6L2, PROSER3, DBF4, MIR646HG, LOC100506124, LINC03122, REG4, TCF25, GAB4, OR10A3, LCLAT1, ITPK1-AS1, SLC25A40, NAPEPLD, CSAD, ZCCHC2, C15orf40, PKD2L1, GABPB1-IT1, OCLM, SMC5, LINC02909, ZNF184, DIP2C-AS1, NLRC3,
SLC66A2, USP16, ZNF784, ZC3H7A, UNC119B, MMP27, ZC3H13, ADAM1A, ZNF273, SON, FLJ20712, ZNF211, NPHP3-AS1, TUBGCP4, NOX3, HEPH, RSBN1L, SPATA19, EZHIP, PAXIP1, CEP350, COPS2, C15orf32, ZBTB7C, DGKH,
ALMS1, TRDC, MAGEB4, PET100, ANKRD12, AFP, MEP1A, PRDM15, ZC3H12D, PAQR4, ATXN7L1, PABIR2, RPUSD2, SPATA18, RBAK, RAI1, P2RY1, NSUN5P1, MCM8, CBLL1, SCUBE3, KHK, OR8B8, MYO1F, PLPP6,
TVP23C, IDUA, LIN52, TTTY15, FBXO45, LEMD3, OR1F2P, ZNF721, SLC25A5-AS1, ZNF519, VENTX, SPG11, DDI1, ULK3, LOC100287015, ZNF510, MIR9-1HG, DPEP2, ALDH8A1, GK5, GALNT8, MPHOSPH10, ZNF700, TNFSF8, SCAI,
EPHA3, SLC2A2, VPREB3, HAS3, VPS39, CHL1-AS2, ZNF771, SLC22A9, LOC100507351, PIGW, TMEM60, ELL3, ENKUR, CLIC5, CLVS2, ZKSCAN5, CR2, ATMIN, KEL, PROKR2, GABRB1, TMEM116, KRTAP1-5, NUTM1, RBBP9,
TERT, ASPA, ZNF562, PLAC9, LOC100506497, MRGPRX2, ZNF101, CDON, MMP3, PGC, HLA-DPB1, YTHDC1, KCNC1, LOC100507654, OR2B2, CCL19, COPS6, CYP1A2, COLQ, MLLT3, GPR34, LRTM1, CXCR1, TPR, CCDC32,
KIAA1210, SAXO6, SLC24A3, LOC648691, LCN10, GEN1, PLK5, FANCL, ZNF862, RALGPS1, KRT84, MRTFB, RHOXF1, ENTPD1, DIS3, RTF1, SPATA13, DNAH11, LOC157273, LMF1, RNASE11, MFSD8, POU5F2, ADGRG4, METTL18,
RINT1, TFDP3, PRKCZ, SNRPE, CYP4B1, PMS2P1, FGF3, CLEC1B, SALL3, ZNF200, CCDC81, TBX6, FCRL2, MAP10, GSTZ1, TTF1, GNG13, OLFM1, SETX, ZNF215, DGCR2, ZNF766, ZNF527, RGS8, SIPA1L1,
SPMIP3, SYNE4, NPY2R, UCP1, TRMT6, SLC25A53, ACACB, MYO19, TP53BP1, APOM, BOD1L1, TMEM168, FCN3, LOC100506675, IFNAR1, PHF8, AGL, ATAD5, LOC100289098, SEMG1, POT1, CMBL, SPATA33, TRAPPC14, NIPA1,
SNRPB2, CYP2C19, EHBP1, AP3B2, ADNP2, MEI1, NR5A2, NDUFA5, TMEM145, NPTX2, TRA2B, DOCK8-AS1, FAM111B, GPR15, CHMP4A, SEPTIN3, C1orf54, UCK1, TMEM62, BCL2L14, RAP1GAP2, ZNF75D, NAA38, ADGRF3, RSKR,
COX8C, RPL13P5, TDRD1, WDR49, ENDOU, ZNF564, METTL9, PRSS30P, ATP2B1, BATF2, SMC3, CLEC4E, LNP1, HAUS6, KCNC3, KRTAP4-3, CHRM5, NEDD1, NSRP1, SULT1C4, MAGEC2, DMRTC2, LOC148696, DLD, PLXNB1,
NIBAN3, OR5J2, AICDA, KRTAP4-1, PDIA3, ZFP14, SLC36A1, ZNF767P, VN1R1
